Organism: Homo sapiens
Source: Harmonizome dataset DGIdb Drug Targets 2026
Set type: drug
Association: protein-drug associations by data aggregation and curation
Measurement: association by data aggregation

Genes (19):
OPLAH SLC7A5 POLR1G FANCC PLAT CDKN1A IFNG MGMT CTLA4 GSTP1 ABCC1 ABL1 NR1H4 RORC TP53 NFE2L2 EHMT2 CYP3A4 AR

Gene set: MELPHALAN
A phenylalanine derivative comprising L-phenylalanine having [bis(2-chloroethyl)amino group at the 4-position on the phenyl ring. (Chemical Entities of Biological Interest Ontology, CHEBI_28876)
Link: https://dgidb.org/results?searchType=drug&searchTerms=MELPHALAN
